GO term: acidic amino acid transmembrane transporter activity
Species: Xenopus tropicalis
Database: Gene Ontology annotations
Description: Enables the transfer of acidic amino acids from one side of a membrane to the other. Acidic amino acids have side chains with a negative charge at pH 7.3.
Identifier: GO:0015172
Parent terms: is a amino acid transmembrane transporter activity
Child terms with annotated genes: L-glutamate transmembrane transporter activity (16); L-aspartate transmembrane transporter activity (6)
Aspect: molecular function
Evidence codes: ISS sequence or structural similarity

Genes annotated directly (1):
- slc38a2 (solute carrier family 38 member 2): enables, ISS

Further genes annotated to more specific terms (18):
- slc25a12 (solute carrier family 25 member 12)
- slc17a8 (solute carrier family 17 (vesicular glutamate transporter), member 8)
- slc25a22l (solute carrier family 25 (mitochondrial carrier: glutamate), member 22 like)
- slc25a22 (solute carrier family 25 (mitochondrial carrier: glutamate), member 22)
- LOC100496215 (excitatory amino acid transporter 5)
- slc17a7 (solute carrier family 17 (vesicular glutamate transporter), member 7)
- slc1a5 (solute carrier family 1 member 5)
- slc1a1 (solute carrier family 1 (neuronal/epithelial high affinity glutamate transporter, system Xag), member 1)
- slc17a6 (solute carrier family 17 member 6)
- slc1a4 (solute carrier family 1 (glutamate/neutral amino acid transporter), member 4)
- slc7a11 (solute carrier family 7 member 11)
- slc25a13 (solute carrier family 25 member 13)
- slc25a18 (solute carrier family 25 member 18)
- slc1a3 (solute carrier family 1 member 3)
- slc1a6 (solute carrier family 1 (high affinity aspartate/glutamate transporter), member 6)
- slc1a7 (solute carrier family 1 (glutamate transporter), member 7)
- LOC100496635 (excitatory amino acid transporter 2)
- slc1a2 (solute carrier family 1 member 2)
